Relations of Homo sapiens P2RY10 in MSigDB transcription factor motif sets, through Pathway Commons

P2RY10 has its expression controlled by ELF1; FOXJ1; FOXM1; GATA1; NF1; POU2F1; RELA; RUNX1; RUNX2; SPI1.